Disease: Friedreich ataxia
Species: Mus musculus
Database: Rat Genome Database disease ontology annotations
Description: An autosomal recessive disease, usually of childhood onset, characterized pathologically by degeneration of the spinocerebellar tracts, posterior columns, and to a lesser extent the corticospinal tracts. Clinical manifestations include GAIT ATAXIA, pes cavus, speech impairment, lateral curvature of spine, rhythmic head tremor, kyphoscoliosis, congestive heart failure (secondary to a cardiomyopathy), and lower extremity weakness. Most forms of this condition are associated with a mutation in a gene on chromosome 9, at band q13, which codes for the mitochondrial protein frataxin. (From Adams et al., Principles of Neurology, 6th ed, p1081; N Engl J Med 1996 Oct 17;335(16):1169-75) The severity of Friedreich ataxia associated with expansion of GAA repeats in the first intron of the frataxin gene correlates with the number of trinucleotide repeats. (From Durr et al, N Engl J Med 1996 Oct 17;335(16):1169-75)
Identifier: DOID:12705
Synonyms: Friedreich's Ataxia; Friedreich's Disease; Friedreich's Familial Ataxia; Friedreich's Hereditary Ataxia; Friedreich's hereditary ataxias; Friedreich's hereditary spinal ataxia
Parent terms: is a autosomal recessive cerebellar ataxia; is a mitochondrial metabolism disease; is a primary cerebellar degeneration
Child terms with annotated genes: Friedreich ataxia 1 (1); Friedreich ataxia 2 (1)
Evidence codes: IAGP association of genotype and phenotype; ISO sequence orthology

Genes annotated directly (3):
- mt-Nd1 (NADH dehydrogenase 1, mitochondrial): ISO PMID:18807169
- Agtr1a (angiotensin II receptor, type 1a): ISO PMID:21771600
- Fxn (frataxin): IAGP from MouseDO; ISO PMID:10543403; ISO from CTD PMID:12923074; 3 more | onset, ISO PMID:22409940 | treatment, ISO PMID:22113996; ISO PMID:32646255; ISO PMID:37166361
